Set: PMC6915109-Table 10.xls-Sheet 1-Supplemental Table 10 23 DEGs Were Involved In The cGMP-PKG Pathway PRKG1
Species: Homo sapiens
Database: Enrichr library Rummagene kinases
Study: PMC6915109
Set type: gene sets mined from supplementary tables of open-access papers
Resource: https://rummagene.com/

Genes (23):
ADCY5, AKT1, AKT3, ATP1A2, ATP1B1, ATP2A2, ATP2B2, ATP2B3, CALM1, GNA12, ITPR1, ITPR2, ITPR3, MAP2K1, MYH7, PDE2A, PDE5A, PPP1CB, PRKG1, PRKG2, SLC25A4, SLC8A1, SLC8A2
